Organism: Homo sapiens
Source: miEAA, miRWalk GO mature

microRNAs (23):
hsa-let-7e-5p, hsa-miR-100-5p, hsa-miR-1229-3p, hsa-miR-124-3p, hsa-miR-125b-5p, hsa-miR-1301-3p, hsa-miR-137-3p, hsa-miR-155-5p, hsa-miR-182-5p, hsa-miR-186-5p, hsa-miR-18a-5p, hsa-miR-19b-3p, hsa-miR-23b-3p, hsa-miR-324-3p, hsa-miR-335-5p, hsa-miR-454-3p, hsa-miR-484, hsa-miR-500a-5p, hsa-miR-744-5p, hsa-miR-769-5p, hsa-miR-877-3p, hsa-miR-935, hsa-miR-941

microRNA set: GO0043426 mrf binding
